Organism: Xenopus tropicalis
Source: Alliance of Genome Resources disease annotations
Evidence codes: IEA electronic annotation

Associated genes (1):
- ctnnbl1 (catenin beta like 1): implicated via orthology, IEA based on CTNNBL1 (Hsa)

Disease: immunodeficiency 99
A combined T cell and B cell immunodeficiency that is characterized by the onset of recurrent sinopulmonary infections in early childhood and that has material basis in homozygous mutation in the CTNNBL1 gene on chromosome 20q11.
Identifier: DOID:0061069
Synonyms: IMD99; immunodeficiency 99 with hypogammaglobulinemia and autoimmune cytopenias
Parent terms: is a autosomal recessive disease; is a combined T cell and B cell immunodeficiency
